Organism: Homo sapiens
Source: ChEA3 tissue library, muscle
Content: genes co-expressed with the factor in samples of this tissue

Co-expressed genes (300):
UBXN8, SRP54-AS1, GPN1, CHMP4A, NUPR2, SCAMP1, UCHL3, RP11-756A22.7, RP11-1223D19.1, ENDOU, RP11-145E5.5, RPS21P4, ULK4P2, CTD-2313N18.7, DEFB131A, MIPEPP3, NME2P1, ATE1OSP, SMURF2P1, RP11-453E17.3, RP4-614O4.11, RP11-727A23.1, FKBP4, GS1-259H13.13, CALHM6,
TSTD3P, RP11-697N18.3, OOSP1, RP11-55J15.2, CTD-2547E10.6, PSMA2P3, RPSAP41, IFITM4P, HNRNPCP2, RP11-77K12.5, CEACAM20, CTD-2666L21.1, RP11-382B18.5, RP11-763B22.3, SYNJ2BP-COX16, HLA-J, KRTAP5-2, RP5-937E21.8, RIOX1, GOLGA8M, AC007389.1, RP11-403I13.4, PSPC1P1, DEFB109D, TMED6,
RP11-343C2.9, RNF2P1, XX-FW81066F1.2, GLUD1P6, AC005779.2, FAM25BP, CPLX3, SULT1A3, GIMD1, NOL12, RP11-343C2.7, REG3A, GS1-600G8.4, MICE, AC025263.3, PPP1R2P1, MRPL35P3, LMAN1L, TMEM247, IGHE, UOX, RP11-81A22.5, ZBTB45P1, PFN1P3, RP11-27I1.4,
RP11-1223D19.2, AC090958.5, C11orf97, DEFB109B, PDZK1P1, RNASE2, SIGLEC22P, C3orf85, RP11-96L14.7, PGBD4P3, OR7E101P, AC010547.9, PLGLB2, AC004381.8, RP11-369J21.13, FAM187B2P, UBE2Q2P16, AC009120.3, PPP1R2P6, DUXAP8, ANTXRLP1, H3P4, CTD-2285G11.1, RP11-262H14.11, SPTLC1P1,
TCL1B, AC092835.2, RP11-848G14.2, CYP4F2, RNF186, OVCA2, RP11-475I24.9, RP11-508N22.9, RP11-83J16.3, ENPP7P3, SAA2-SAA4, RP11-433C9.3, YTHDF3, AC144568.4, RP3-465N24.5, XXBAC-BPG32J3.20, HSD3B1, RAB40AL, MISFA, RP11-15B24.3, AP003419.11, RP11-73B2.6, RP11-586K12.13, CHST4, TDH,
RP11-464D20.2, EEF2KMT, CDIPTOSP, IMPA1P1, TRIM26BP, FAM25A, ANKRD62P1, ACMSD, CSPG4P5, WHR1B, CTC-459F4.6, CYP4A26P, CLEC20A, RP11-322N21.2, RNASE7, VPS11, CTC-479C5.6, KCNE2, RNY4P13, ATXN3L, UBE2Q2P6, MS4A15, PARP4P3, PPP1R2P2, PFN1P4,
PRSS2, HCG22, PRIM2, PTMAP4, OR6E1P, AL365273.1, HSFY2, ESRRAP2, RP11-104G3.2, RP11-1221G12.2, AC108938.5, OR5H5P, EXO5, LA16C-306E5.2, RP11-844P9.2, SFTA2, RP11-131M6.1, REP15, MT1X, RP11-402G3.5, TEN1, GJB4, RP11-141C7.5, CFAP99, TEX21P,
RP11-23J9.7, C16orf46, CCDC196, OR4A40P, MUC22, PDZK1, GJA9, SRA1, CD99P1, SRD5A2, RP11-403P17.5, ANTXRL, SERHL2, AC018804.6, AC003958.1, KRT41P, PKD1L3, ENPP7P4, RP11-495P10.10, NKX6-2, RP11-69H7.2, RP11-322E11.6, RP11-108M9.5, HLA-DRB6, SMIM2,
ABCB1, RP11-192N10.2, GPAA1P2, RP11-119D9.4, ATG101, TP53TG3D, TRGV3, GRAMD4P2, AC090774.2, RP11-113K21.3, RP11-204M4.2, RP11-213G2.1, SNX18P26, RP11-505K9.4, RP11-248C1.3, POLR1H, PTENP1, RP11-440I14.4, NBPF5P, TEX12, FAM86EP, TMEM139, MGAM2, STRIP1, ACSM4,
ALPP, RP11-106M3.2, KRT18P12, AC243587.1, HMGN2P5, ERVK3-1, LINC00431, SNX18P2, RP11-50E11.2, PDE4DIPP4, C3orf86P, CSPG4P3Y, AGAP13P, RP11-84A14.6, CSPG4P4Y, RP11-403I13.9, E2F4, SIGLEC6, NPM1P23, TMEM61, MOXD2P, CYP2G2P, RP11-119F19.4, DEFB109A, RP11-741G21.1,
RP11-157L3.6, RP11-294C11.9, CELF6, ALDH3B2, RP11-335G20.7, OVOL1, OR4N2, UGT2B7, CYP4F25P, LMO7DN, RP11-474N8.9, RP11-529I21.2, TPTE2P3, PPP1R2, OR5BT1P, NR2E3, RP11-553K23.2, PGA5, RNASE3, RP11-43F13.1, RP11-10K17.3, RP13-644M16.4, ZNF550, RP11-402G3.3, RP11-206L10.8,
RP11-303G3.6, AC007228.8, AGAP10P, PRSS51, RP11-346J10.2, GLUD1P2, SPDYE18, OR5BK1P, RP11-23J9.6, RP11-885B4.2, MRPL36, RP11-392E22.5, ZNF512, PAIP2, AC000095.12, RP11-274B21.13, GLUD2, LILRA3, HMGN2P27, CCL27, FCGR1A, FAM74A3, CYP2G1P, EEF1DP2, VMA12

Transcription factor: ZNF57 (zinc finger protein 57)
